# hypoglossal nerve disease

Organism: Drosophila melanogaster
Source: Alliance of Genome Resources disease annotations
Evidence codes: IEA electronic annotation

A glossopharyngeal nerve disease that is located in the hypoglossal nerve (twelfth cranial nerve).

Associated genes (24):
- Nepl13 (Neprilysin-like 13): marker via orthology, IEA based on Mme (Rno)
- btl (breathless): marker via orthology, IEA based on Fgfr1 (Rno)
- CG12069 (uncharacterized protein): marker via orthology, IEA based on Prkaca (Rno), Prkacb (Rno)
- Smox (Smad on X): marker via orthology, IEA based on Smad2 (Rno), Smad3 (Rno)
- Med (Medea): marker via orthology, IEA based on Smad4 (Rno)
- CkIIbeta (Casein kinase II beta subunit): marker via orthology, IEA based on Csnk2b (Rno)
- Nep2 (Neprilysin 2): marker via orthology, IEA based on Mme (Rno)
- Mad (Mothers against dpp): marker via orthology, IEA based on Smad1 (Rno), Smad9 (Rno)
- sona (sol narae): marker via orthology, IEA based on Adamts1 (Rno)
- Pka-C2 (Protein kinase, cAMP-dependent, catalytic subunit 2): marker via orthology, IEA based on Prkaca (Rno), Prkacb (Rno)
- Trxr1 (Thioredoxin reductase 1): marker via orthology, IEA based on Txnrd1 (Rno)
- Trxr2 (Thioredoxin reductase 2): marker via orthology, IEA based on Txnrd1 (Rno)
- Dad (Daughters against dpp): marker via orthology, IEA based on Smad7 (Rno)
- Nepl18 (Neprilysin-like 18): marker via orthology, IEA based on Mme (Rno)
- Nepl14 (Neprilysin-like 14): marker via orthology, IEA based on Mme (Rno)
- babo (baboon): marker via orthology, IEA based on Acvr1b (Rno)
- Pka-C1 (Protein kinase, cAMP-dependent, catalytic subunit 1): marker via orthology, IEA based on Prkaca (Rno), Prkacb (Rno)
- Ret (Ret oncogene): marker via orthology, IEA based on Ret (Rno)
- htl (heartless): marker via orthology, IEA based on Fgfr1 (Rno)
- Nep7 (Neprilysin 7): marker via orthology, IEA based on Mme (Rno)
- Nepl17 (Neprilysin-like 17): marker via orthology, IEA based on Mme (Rno)
- Nep1 (Neprilysin 1): marker via orthology, IEA based on Mme (Rno)
- stl (stall): marker via orthology, IEA based on Adamts1 (Rno)
- Nep4 (Neprilysin 4): marker via orthology, IEA based on Mme (Rno)

Identifier: DOID:13814
Synonyms: cranial nerve XII diseases; cranial nerve XII disorders; disorder of 12th nerve; disorder of hypoglossal [12th] nerve; disorder of hypoglossal nerve; disorder of XII nerve
Parent terms: is a glossopharyngeal nerve disease
